Gene list: GOBP_PYRIMIDINE_CONTAINING_COMPOUND_METABOLIC_PROCESS
Species: Homo sapiens
Database: MSigDB 2026.2.Hs, GO biological process
Description: pyrimidine-containing compound metabolic process
Exact source: GO:0072527

Members (74):
ACP3, AK3, AK5, AK9, ALDH6A1, CAD, CDA, CDADC1, CMPK1, CMPK2, CPS1, CTPS1, CTPS2, DCK, DCTD, DCTPP1, DHFR, DHFR2, DHFRP1, DHODH, DPYD, DPYS, DTYMK, DUT, ENPP3,
ENTPD4, ENTPD5, ENTPD6, ENTPD7, ERH, LINC03106, MBD4, MTOR, NEIL1, NEIL2, NME1, NME2, NME3, NME4, NME5, NME6, NME7, NME9, NT5C, NT5C3A, NT5M, NTHL1, OGG1, PRPS1, RRM1,
RRM2, SHMT1, SLC19A2, SLC19A3, SLC25A19, SLC4A7, SMUG1, TDG, THTPA, TK1, TK2, TKTL1, TPK1, TYMP, TYMS, UCK1, UCK2, UCKL1, UMPS, UNG, UPB1, UPP1, UPP2, UPRT
